# 541 proteins up-regualated at 24h in SARS-CoV-2 infected cells from Bouhaddou et al. 2020

Organism: Homo sapiens
Source: Enrichr library COVID-19 Related Gene Sets 2021
Set type: gene sets from coronavirus studies: infection signatures, host interactors and screen hits
Resource: https://maayanlab.cloud/covid19/

Genes (537):
BMPR2, BCLAF1, SPIRE1, MICAL3, SUZ12, TOM1, EIF5, CDK12, MFAP1, EIF2AK4, PGRMC1, EIF4G1, HSPA9, RALGAPA2, PRR14, SRF, USP6, KDM2A, KANK2, PCBP1, NAP1L1, RREB1, PHIP, MADD, BCL10,
HCFC1, RFFL, PSMD11, TMX1, CCT4, PDS5B, FRMD6, TIMELESS, PPP1R10, HECTD1, TBC1D9B, ARFGEF2, TXNL1, MAP3K2, PDCD5, SRRM2, NSFL1C, MFF, LARP7, BOP1, EEPD1, TUBA1B, ARHGAP23, LIMCH1, OGFR,
MAPK14, SLC4A4, SNIP1, CDC26, PGLS, ZFYVE19, EIF5B, STT3B, PBRM1, BABAM1, RPL29, TRIM24, SF3B2, COIL, RPL24, SAE1, ERCC5, MYO18A, HSPBP1, STK3, BAG2, USO1, STARD13, YLPM1, RPLP1,
TOP2A, STK25, HDGF, PPP1R12A, PUS1, GIGYF2, PNN, GRIP1, DPF2, COBLL1, RRP1, NCOA5, VCL, PPIA, CTDP1, HNRNPH2, GIT1, LSR, RPS17, POLR3E, H2BC11, ZBTB7A, NHSL3, PPP1R9A, AKAP12,
NMD3, DPP9, SUDS3, SSRP1, TSC22D4, GNL3L, RANBP2, RETREG3, SORBS1, SLC4A2, SLIRP, TLN1, HNRNPC, HIRIP3, UBR5, PARD6B, ZNF318, ZDHHC23, LUZP1, DNMT1, RRP9, SYNGR2, RBM15, WASHC2C, MNAT1,
IWS1, PSMA3, ARHGAP29, HMGN1, SRRM1, ABCF1, STK4, RANBP1, BRD1, XPO4, STAT1, FIP1L1, HSP90AB1, RASL11A, DOCK7, CDH6, PSMB5, HNRNPK, USF1, AKAP10, RBM15B, BOD1L1, CBX3, CREB1, TTC28,
VIM, CD2AP, THRAP3, GPATCH8, FUBP1, CCZ1, AHCTF1, MAP2K4, PDE8A, KIF1C, RPS20, SH3KBP1, OSBPL3, REEP4, UTP20, MCM4, TTC7A, MAP2K3, MDM4, BRD3, FKBP5, ZBTB21, WDCP, ANP32D, HMGA1,
DDX54, BYSL, ITSN1, ZNF316, SON, ZC3H13, RGL2, RHBDF2, DIDO1, SH3BP5L, DCAF1, INCENP, ARHGAP1, DKC1, PTPN14, ELAC2, PLEKHA5, CTTN, CDC42BPB, STK10, ATRX, ATG2B, DDX18, SYNE2, USP32,
OSBPL10, NUP214, DFFA, KIF1A, NME2, UBXN7, PLEC, PPP1R18, HOMER3, PSMF1, AKR7L, KCTD3, PID1, OXSR1, ZMYM2, BZW1, MATR3, ABLIM3, WBP11, ACSS2, SEPTIN2, RBM7, NUCKS1, GIT2, MYL9,
POLR2A, ZFP91, MAP2K7, TNRC6C, HSPB1, HNRNPA1, SLC18A3, BRPF1, HEATR6, CD2BP2, NFKB2, RACK1, SPTBN1, PDCL3, PRPSAP1, TBC1D1, SYMPK, KIFAP3, RETREG2, SRRT, VIRMA, HNF1B, CYBRD1, SORT1, DDX24,
PFKL, SLC7A6OS, TRIP12, NAP1L4, GOLGB1, BCAS3, MYL12B, RIF1, SMARCAD1, PACS1, SHROOM2, RERE, SKP1, ZC3HAV1L, PUM2, IGF2BP2, PRKACG, AKR1B1, SURF2, NUMA1, RNPC3, MACF1, CCDC6, ANP32B, MYL12A,
SERBP1, EEF2, TRIM28, MED1, NME1, RBBP6, CAV1, BIVM, SVIL, UBR4, KHSRP, SIN3A, WDHD1, DST, PRKACB, CHD1, ARRB1, MAP1S, CHD3, WDR55, USP14, EZH2, ATP13A3, CFDP1, NOP56,
EIF4B, DDX17, LMNA, LARP1, SUV39H2, DMWD, MAP2K2, SH2D4A, PCBD1, RCAN1, SAFB2, TRRAP, FOXK1, KTN1, MRPS16, SCAF1, IGF2R, RANBP3, WDR37, VGF, MPHOSPH10, MKI67, BCL9L, ATN1, MTCL1,
RBM17, SUGP1, TCF20, KIAA1671, ARHGEF7, XRCC6, RBM8A, R3HDM1, RAD50, SSB, APC, MPST, TAF12, MTFR1L, FLNC, CYFIP1, MDC1, LEMD2, PRKAR2A, SPIRE2, ZFR, EFR3A, PPIG, KDM3B, SUPT6H,
RNASEH1, MIB1, MPRIP, PKP4, TKT, MAST2, CDK11A, LEO1, RRAS2, BCL2L13, ACIN1, HNRNPUL1, PKM, NEK1, CEBPZ, RABGAP1, PSMD2, ITGB1, TASOR, DPYSL2, RBM12B, KIAA1143, PYGL, DDX42, ZMYND8,
PACSIN3, PLEKHA2, FBXL20, BRAF, SLC16A1, GBF1, WDR70, GAPDH, PTK7, C2CD5, SPECC1L, BAZ1B, RECQL4, HDAC2, ING5, SMG8, MYH10, ITPR3, LIG1, RPS6KA3, PHLDB1, CCDC12, DBN1, NCAPG, STK24,
CTNNA1, NKTR, RSF1, KAT5, LRCH4, DOCK9, FNBP1L, RMDN3, POP1, TFPT, VAMP4, TRIO, PRPF6, SETD2, OXR1, PPP6R3, TNFAIP1, CPSF3, PHKA1, PPIL4, EGFR, KDM2B, TNS3, RBM26, ARHGEF28,
TJP1, NUP98, RALY, PRKACA, POGZ, RBMS1, MVB12A, SMC4, NEK6, HNRNPA2B1, EPB41L1, NIPBL, FLNB, ALDH1A1, NUP35, RNPS1, ADD1, PHF6, HSF1, CAMSAP2, CPSF2, DCLK1, TUBGCP5, KIAA0930, TRA2A,
NSD3, FASN, UBAC1, CLIP2, HUWE1, GARS1, N4BP1, SAP30, CDK11B, CTR9, MEPCE, LIMK1, TRA2B, ZSCAN18, RBM34, SAFB, AKAP13, PDCD4, MPHOSPH8, TRIM47, MIB2, FNBP1, ARHGEF2, C2CD3, PRP4K,
SZRD1, H4C1, SPTAN1, MSI1, ABCB1, NIBAN1, TRIM5, FRA10AC1, SRCAP, GTF3C4, PCF11, TOR1AIP1, KBTBD11, BUD13, ZNF22, GFPT1, RBMX2, CCNH, RCC1, WDR77, SF1, ACLY, ANXA2, USP39, CDYL,
NELFE, CCAR2, TBC1D15, OSTF1, HNRNPH1, PTPN12, SLC4A1AP, STK11IP, SAC3D1, ITGA3, TP53BP1, RAI14, CCZ1B, CNOT12, DPYSL3, HDAC1, PEA15, TBC1D14, SRSF3, METTL1, SQSTM1, RHPN2, VPS35, MAP1B, WASHC2A,
MYH9, LRWD1, PATJ, PPM1B, UBE4B, DDX55, CDK13, RING1, HERC2, RUBCN, NPM1, XPC
